Compound: GO-6976
Species: Homo sapiens
Database: DGIdb

Targets (43):
- AURKA (aurora kinase A): DTC
- AURKB (aurora kinase B): DTC
- BLK (BLK proto-oncogene, Src family tyrosine kinase): DTC
- CDK1 (cyclin dependent kinase 1): DTC
- CDK2 (cyclin dependent kinase 2): DTC
- CDK5 (cyclin dependent kinase 5): DTC
- CHEK2 (checkpoint kinase 2): DTC
- CSF1R (colony stimulating factor 1 receptor): DTC
- DYRK1A (dual specificity tyrosine phosphorylation regulated kinase 1A): DTC
- EGFR (epidermal growth factor receptor): DTC
- ERBB2 (erb-b2 receptor tyrosine kinase 2): DTC
- FGFR1 (fibroblast growth factor receptor 1): DTC
- FLT1 (fms related receptor tyrosine kinase 1): DTC
- FLT3 (fms related receptor tyrosine kinase 3): DTC
- FLT4 (fms related receptor tyrosine kinase 4): DTC
- GSK3A (glycogen synthase kinase 3 alpha): DTC
- GSK3B (glycogen synthase kinase 3 beta): DTC
- INSR (insulin receptor): DTC
- IRAK4 (interleukin 1 receptor associated kinase 4): DTC
- ITK (IL2 inducible T cell kinase): DTC
- JAK3 (Janus kinase 3): DTC
- KDR (kinase insert domain receptor): DTC
- LCK (LCK proto-oncogene, Src family tyrosine kinase): DTC
- LIMK1 (LIM domain kinase 1): DTC
- LYN (LYN proto-oncogene, Src family tyrosine kinase): DTC
- MAPK1 (mitogen-activated protein kinase 1): DTC
- MAPK8 (mitogen-activated protein kinase 8): DTC
- MAPK9 (mitogen-activated protein kinase 9): DTC
- MARK2 (microtubule affinity regulating kinase 2): DTC
- MARK3 (microtubule affinity regulating kinase 3): DTC
- PAK4 (p21 (RAC1) activated kinase 4): DTC
- PDPK1 (3-phosphoinositide dependent protein kinase 1): DTC
- PIM1 (Pim-1 proto-oncogene, serine/threonine kinase): DTC
- PLK4 (polo like kinase 4): DTC
- PRKACA (protein kinase cAMP-activated catalytic subunit alpha): DTC
- PRKCD (protein kinase C delta): DTC
- PRKCG (protein kinase C gamma): DTC
- PRKD2 (protein kinase D2): DTC
- ROCK1 (Rho associated coiled-coil containing protein kinase 1): DTC
- ROCK2 (Rho associated coiled-coil containing protein kinase 2): DTC
- RPS6KA3 (ribosomal protein S6 kinase A3): DTC
- RPS6KB1 (ribosomal protein S6 kinase B1): DTC
- TYK2 (tyrosine kinase 2): DTC
